Organism: Homo sapiens
Source: Enrichr library Rummagene signatures
Set type: gene sets mined from supplementary tables of open-access papers
Resource: https://rummagene.com/

Labelled up (970):
ABCC4, ABCE1, ABCF2, ABCF2-H2BK1, ABI3, ACACA, ACAT2, ACTL6A, ADO, ADPRS, ADRM1, AEN, AHCY, AHI1, AHSA1, AIMP2, AKAP1, AKR1A1, ALDH18A1, ALDH1B1, ALG3, ALYREF, ANKRD13B, ANLN, ANP32E,
APEX2, ARHGAP11A, ARHGAP31, ARID3B, ARID5A, ARL13B, ARMC6, ARPC5L, ASF1B, ASPHD2, ASPM, ATAD2, ATAD5, ATF5, ATP1B3, ATP5MC1, ATP8B4, AURKB, B3GALT6, B3GLCT, B4GALT2, BAG2, BANF1, BARD1, BATF3,
BCAT1, BCAT2, BCCIP, BCL2, BCL2A1, BCL2L1, BCL2L11, BCL3, BCS1L, BIRC5, BLM, BLVRA, BMAL2, BNIP1, BOLA3, BOP1, BRCA1, BRCA2, BRI3BP, BRIP1, BRIX1, BTG3, BUB1, BUB1B, BYSL,
BZW2, C1QBP, CABLES2, CAD, CALML4, CALU, CAMK1, CASP3, CBR3, CCDC124, CCDC86, CCL1, CCL18, CCL20, CCL22, CCL3, CCL3L1, CCL3L3, CCL4, CCL4L1, CCL4L2, CCNA2, CCNB1, CCNB2, CCND2,
CCNE1, CCNE2, CCNF, CCT2, CCT3, CCT4, CCT5, CCT7, CD109, CD151, CD200, CD274, CD320, CD40LG, CD69, CD70, CD83, CDC20, CDC25A, CDC45, CDC6, CDC7, CDCA2, CDCA4, CDCA5,
CDCA7, CDCA7L, CDCA8, CDIN1, CDK1, CDK2, CDK4, CDK6, CDKN3, CDT1, CEACAM1, CEACAM5, CEACAM6, CEACAM7, CENPA, CENPE, CENPF, CENPI, CENPL, CENPM, CENPN, CENPO, CENPP, CENPS, CENPS-CORT,
CENPU, CENPV, CENPW, CEP152, CEP55, CEP76, CEP83, CEP85, CGAS, CHAF1A, CHAF1B, CHCHD2, CHCHD2P9, CHEK1, CHID1, CHKA, CHSY1, CIP2A, CISD3, CISH, CIT, CKAP2L, CKS1B, CKS2, CLIC4,
CLN6, CLPB, CLSPN, CLUH, CNOT9, COA6, COLGALT1, COPG2, COPRS, CPAP, CRELD2, CREM, CSE1L, CSF1, CSF2RB, CSTF2, CTNNA1, CTNNAL1, CTNS, CTPS1, CXCL10, CXCL9, CYB5A, CYCS, CYP1B1,
CYP51A1, DARS2, DCLRE1B, DCTPP1, DCUN1D5, DDX10, DDX21, DDX39A, DDX3Y, DENND3, DEPDC1B, DESI1, DGCR8, DHCR24, DHCR7, DHODH, DHRS3, DHRS7B, DHX33, DHX37, DIAPH3, DKC1, DLAT, DLGAP5, DMC1,
DMXL2, DNA2, DNAAF5, DNAJA1, DNAJC9, DOLPP1, DONSON, DOT1L, DPH2, DPP3, DPYSL2, DSN1, DTL, DTYMK, DUSP14, DUSP4, DUSP5, DUSP6, E2F1, E2F2, E2F7, E2F8, EBNA1BP2, EBP, ECT2,
EEF2KMT, EGR1, EGR2, EGR3, EI24, EIF1AX, EIF1AY, EIF2B3, EIF2S1, EIF4A3, EIF4E, EIF4G1, EIF5A2, ELL2, ELOC, ELOVL6, ELP5, EMC6, ENDOD1, ENO1, ENY2, EPAS1, ERI1, ERLIN1, ESCO2,
ESPL1, ETS2, EXO1, EXOC6, EXOSC5, EXOSC8, EZH2, F5, FADS1, FAM216A, FAM86B1, FAM86B2, FANCA, FANCD2, FANCG, FANCI, FANCL, FARSB, FASLG, FASN, FASTKD4, FBXO4, FEN1, FH, FHOD1,
FIGNL1, FKBP4, FNDC3B, FOSB, FOSL2, FOXM1, FOXP3, FRMD4B, FSCN1, FTSJ1, FXN, FZD3, GABPB1, GAN, GART, GBE1, GBP1, GBP2, GBP3, GCDH, GCLM, GEMIN4, GEN1, GFUS, GGCT,
GINS1, GINS2, GINS3, GINS4, GLA, GMDS, GMNN, GMPPB, GNA15, GNG8, GNL2, GNL3, GNPNAT1, GOT2, GPAA1, GPATCH4, GPR180, GPR65, GRPEL1, GRWD1, GSTP1, GTPBP4, GTSE1, GZMB, GZMH,
H1-1, H1-5, H2AC4, H2AC8, H2AX, H3C13, H3C14, H3C15, HAPLN3, HASPIN, HAT1, HAUS2, HAUS8, HCCS, HDGFL3, HELLS, HIC1, HIVEP3, HJURP, HK2, HMGA1, HMGCS1, HMMR, HNRNPAB, HOMER2,
HPGD, HPRT1, HPSE, HRH2, HSD17B10, HSPA14, HSPBP1, HSPD1, HSPH1, ICAM1, ICMT, IDH3A, IER3, IER3IP1, IFIT3, IFNG, IGFBP4, IKZF4, IL12RB2, IL17RB, IL18RAP, IL1R1, IL21R, IL22, IL23R,
IL2RA, IL4I1, IL4R, IMP4, IMPDH2, INCENP, INO80C, IPO11, IPO4, IPO5, IRF4, IRF8, ISOC2, ITPRIPL1, JAKMIP1, KBTBD8, KCTD17, KDELR2, KIF11, KIF14, KIF15, KIF18A, KIF18B, KIF20A, KIF20B,
KIF21A, KIF23, KIF2C, KIF4A, KIF4B, KIFC1, KIR2DL1, KIR2DL2, KIR2DL3, KIR2DL4, KIR2DL5A, KIR2DL5B, KIR2DP1, KIR2DS1, KIR2DS2, KIR2DS3, KIR2DS4, KIR2DS5, KIR3DL1, KIR3DL2, KIR3DL3, KIR3DP1, KIR3DS1, KLF11, KLHL8,
KNL1, KNOP1, KNSTRN, KNTC1, KPNA2, LACC1, LACTB, LANCL2, LAPTM4B, LARP4, LARS2, LCMT2, LDHA, LDLR, LETM1, LIF, LIG1, LMNA, LMNB1, LMNB2, LONP1, LRP8, LRR1, LRRC42, LRRC59,
LRRC61, LSM3, LSM4, LTA, LTV1, LYAR, MAD2L1, MAD2L2, MAGOH, MAK16, MANF, MAP3K8, MAPKAPK3, MASTL, MB21D2, MCAT, MCM10, MCM2, MCM3, MCM4, MCM5, MCM6, MCM7, MCM8, MCMBP,
MCOLN2, MCUR1, MEA1, MELK, METTL1, MICAL3, MIIP, MIMS1, MIS18A, MKI67, MMAB, MMD, MMS22L, MOCS3, MORC4, MPHOSPH6, MRM2, MRPL11, MRPL12, MRPL14, MRPL15, MRPL17, MRPL18, MRPL24, MRPL3,
MRPL4, MRPL54, MRPS17, MRPS23, MRPS26, MRPS28, MRPS33, MRPS34, MRTO4, MSH2, MSH5, MSH6, MTAP, MTBP, MTFP1, MTHFD1, MTHFD1L, MTHFD2, MTMR2, MYBBP1A, MYBL1, MYBL2, MYO1D, NAA15, NAMPT,
NASP, NCAPD3, NCAPG, NCAPG2, NCAPH, NCAPH2, NCKAP1, NCLN, NCR3, NDC1, NDC80, NDFIP2, NDUFAB1, NDUFB3, NDUFB6, NEDD4, NEDD9, NEIL3, NET1, NETO2, NFIL3, NFKB2, NFKBIB, NFKBIE, NHP2,
NINJ1, NIP7, NLE1, NME1, NOC3L, NOC4L, NOCT, NOL6, NOLC1, NOM1, NOP14, NOP16, NOP2, NOP56, NOPCHAP1, NPM3, NQO1, NR4A2, NSD2, NSDHL, NT5DC2, NUDC, NUDCD1, NUDT1, NUF2,
NUFIP1, NUP155, NUP160, NUP35, NUP37, NUP88, NUP93, NUSAP1, NXT1, OAT, ODC1, ORC1, ORC6, P4HA1, PAICS, PAK1, PAK1IP1, PALB2, PANX1, PAQR4, PBK, PCLAF, PCNA, PDCD2L, PDCD5,
PDE4A, PDE7B, PDP2, PDSS1, PER2, PES1, PFAS, PFDN2, PGAM5, PGD, PGK1, PHB1, PHF5A, PHF6, PHLDA1, PIGA, PIGU, PIGW, PIM1, PIM3, PINX1, PLAGL2, PLCXD1, PLK1, PLK4,
PLOD1, PLPP1, PM20D2, PMAIP1, PMM2, PNO1, PNPO, POFUT1, POGLUT3, POLA1, POLA2, POLD1, POLD2, POLE, POLE3, POLQ, POLR1A, POLR1F, POLR2D, POLR2H, POLR2I, POLR2K, POMGNT1, POP1, PPA1,
PPAT, PPIF, PPIL1, PPP5C, PPRC1, PRC1, PRDX1, PRELID1, PRIM1, PRIM2, PRMT1, PRMT3, PRMT5, PRPF4, PRR11, PSAT1, PSG1, PSG3, PSG4, PSG6, PSG7, PSG8, PSG9, PSMA2, PSMB5,
PSMB6, PSMC3, PSMC3IP, PSMD14, PSMG1, PSMG3, PSPH, PSTPIP2, PTGER2, PTGIR, PTP4A3, PTRH2, PUM3, PUS7, PWP2, PXMP2, RAB11FIP1, RAB19, RAB38, RAD1, RAD23A, RAD51, RAD51AP1, RAD51C, RAD54B,
RAN, RANBP1, RANGAP1, RANGRF, RBBP8, RBBP9, RBM28, RCAN2, RCC1, RCN1, RELB, RFC2, RFC3, RFC4, RFC5, RFWD3, RGS1, RGS16, RIOK1, RIOX2, RMDN3, RMI1, RNASEH2A, RNF157, ROMO1,
RPF2, RPL12, RPL21, RPL32, RPL7A, RPS26, RPS26P11, RPUSD1, RRAS2, RRBP1, RRM1, RRM2, RRP1, RRP12, RRP15, RRS1, RTTN, RUVBL2, SACK1D, SAE1, SAMD1, SAMD10, SCCPDH, SCD, SCFD2,
SDC4, SDF2L1, SEC11C, SEH1L, SELENOI, SEMA7A, SFR1, SFXN1, SFXN2, SFXN4, SGO1, SGO2, SHCBP1, SHMT2, SIAH2, SKA1, SKA3, SKP2, SLBP, SLC16A1, SLC19A2, SLC1A5, SLC25A19, SLC25A22, SLC25A32,
SLC25A33, SLC25A5, SLC27A2, SLC27A4, SLC29A1, SLC35F2, SLC37A3, SLC38A5, SLC39A14, SLC39A8, SLC43A3, SLC7A1, SLC7A5, SLC9A7, SLIRP, SMC2, SMIM13, SMS, SMYD5, SNAPC1, SNRPB, SNRPD1, SNRPF, SNX10, SOCS1,
SOCS3, SORD, SPAG5, SPC24, SPDL1, SPIN4, SQLE, SRD5A3, SRM, SRXN1, SSRP1, STIL, STIP1, STMN1, STX11, STX3, SUV39H1, SYNJ2, TAF13, TAF4B, TALDO1, TBC1D24, TBL3, TBX21, TCF19,
TCOF1, TEX30, TFAM, TFAP4, TFB2M, TFRC, THOC6, THOP1, TICRR, TIMELESS, TIMM10, TIMM13, TIMM21, TIMM23, TIMM23B, TIMM50, TIPIN, TK1, TLCD3A, TMA16, TMEM192, TMEM97, TMOD1, TNF, TNFAIP2,
TNFRSF11A, TNFRSF18, TNFRSF4, TNFRSF8, TNFRSF9, TNFSF14, TNIP3, TOMM22, TOMM34, TOMM40, TOMM5, TOP2A, TPX2, TRAIP, TRAP1, TRIAP1, TRIP10, TRIP13, TRUB2, TSEN2, TSLIG3A, TSPAN5, TSR1, TTF2, TTK,
TTLL12, TTLL4, TUBB4B, TUBG1, TWSG1, TXNDC17, TYMS, UAP1, UBAC1, UBE2C, UBE2M, UBE2T, UBQLN4, UBR7, UCK2, UEVLD, UHRF1, UMPS, UNG, UQCC2, UQCRH, UQCRHL, URB1, URB2, USP31,
UTP11, UTP14A, UTP14C, UTP15, UTP20, UTP4, VARS1, VBP1, VDAC1, VDR, VMA21, WARS1, WARS2, WBP4, WDHD1, WDR12, WDR18, WDR3, WDR36, WDR4, WDR43, WDR46, WDR5, WDR62, WDR76,
WDR90, WEE1, XCL1, XCL2, XTBD1, XYLB, YEATS4, YIF1A, YRDC, ZDHHC14, ZDHHC9, ZGRF1, ZMPSTE24, ZMYND19, ZNF367, ZNF511, ZNRD2, ZW10, ZWILCH, ZWINT

Gene set: PMC5464771-elife-23190-fig5.xlsx-Gene List-Strong Up-Regulation Cluster - Gene Name
Study: PMC5464771
